microRNA set: GO0060744 mammary gland branching involved in thelarche
Species: Mus musculus
Database: miEAA, miRWalk GO mature

microRNAs (1):
- mmu-miR-146a-5p
